# ARFGAP2

Organism: Homo sapiens
Source: miEAA, NPInter mature

microRNAs (47):
- hsa-miR-3185
- hsa-miR-324-3p
- hsa-miR-625-3p
- hsa-miR-922
- hsa-miR-16-1-3p
- hsa-miR-2355-5p
- hsa-miR-424-3p
- hsa-miR-646
- hsa-miR-502-3p
- hsa-miR-1286
- hsa-miR-4296
- hsa-miR-3166
- hsa-miR-122-3p
- hsa-miR-4265
- hsa-miR-574-3p
- hsa-miR-195-3p
- hsa-miR-711
- hsa-miR-15a-3p
- hsa-miR-15b-3p
- hsa-miR-553
- hsa-miR-1912-3p
- hsa-miR-942-5p
- hsa-miR-4271
- hsa-miR-525-3p
- hsa-miR-486-3p
- hsa-miR-3154
- hsa-miR-1275
- hsa-miR-3150a-3p
- hsa-miR-2110
- hsa-miR-186-3p
- hsa-miR-330-3p
- hsa-miR-520a-3p
- hsa-miR-326
- hsa-miR-4269
- hsa-miR-497-3p
- hsa-miR-876-3p
- hsa-miR-6838-5p
- hsa-miR-612
- hsa-miR-4322
- hsa-miR-1248
- hsa-miR-3192-5p
- hsa-miR-338-3p
- hsa-miR-629-3p
- hsa-miR-103a-2-5p
- hsa-miR-1285-3p
- hsa-miR-3139
- hsa-miR-3153
